# negative regulation of mitotic cell cycle phase transition

Organism: Aspergillus nidulans FGSC A4
Source: Gene Ontology annotations
Aspect: biological process
Evidence codes: IEA electronic annotation

Any process that stops, prevents or reduces the frequency, rate or extent of mitotic cell cycle phase transition.

Genes annotated directly (1):
- ANIA_09467 (protein phosphatase 2A regulatory subunit RTS1): involved in, IEA

Further genes annotated to more specific terms (30):
ANIA_08751, cdcA, ANIA_05815, ANIA_06896, ANIA_01545, ANIA_08876, ANIA_01759, ANIA_02969, ANIA_01535, ANIA_01779, ANIA_10307, ANIA_02511, bimG, ANIA_04571, ANIA_03372, ANIA_09413, ANIA_00302, ANIA_03450, ANIA_02927, ANIA_00556, ANIA_09435, ANIA_03946, ANIA_02439, ANIA_05494, ANIA_00696,
ANIA_06616, skpA, ANIA_04085, ANIA_03065, ANIA_05822

Identifier: GO:1901991
Synonyms: down regulation of mitotic cell cycle phase transition; down-regulation of mitotic cell cycle phase transition; downregulation of mitotic cell cycle phase transition
Parent terms: is a negative regulation of mitotic cell cycle; is a negative regulation of cell cycle phase transition; is a regulation of mitotic cell cycle phase transition
Regulates: negatively regulates mitotic cell cycle phase transition
Child terms with annotated genes: negative regulation of exit from mitosis (5); negative regulation of G2/M transition of mitotic cell cycle (18); negative regulation of mitotic metaphase/anaphase transition (10)
